Organism: Homo sapiens
Source: Enrichr library PFOCR Pathways 2023
Set type: genes read from a pathway figure of a published paper
Resource: https://pfocr.wikipathways.org/

Genes (32):
ACTA2, ACTBL2, ACTG2, ADAM17, AKT2, ALAD, ARPC2, ARPC3, CDC37, CDK9, COIL, EPRS1, EZR, FGR, FLT4, HPX, HSPD1, KHSRP, LIFR, LIPA, LYN, MIF, NDRG2, PHB1, RBMX,
RPL3, RPS2, SERPINF2, SOS1, SRGN, VEGFA, YBX3

Set: PMC5869742 F5
Study: PMC5869742
